Organism: Mus musculus
Source: singleCellBase
Tissue: Skin

Markers, PMID 30721153 (1):
IL-4Ra

Markers, PMID 30737373 (6):
C1qb, Cd14, Cd68, Lyz2, Mafb, Pf4

Markers, PMID 32433953 (2):
Itgam, Itgax

Markers, PMID 32531238 (3):
Adgre1, Cd68, Fcgr1

Cell type: Myeloid cells, Skin
Subtypes: Myeloid-derived suppressor cells (mdsc); Monocytes/macrophages
Papers: MicroRNA-155 coordinates the immunological landscape within murine melanoma and correlates with immunity in Human cancers | Single-cell analysis reveals fibroblast heterogeneity and myeloid derived adipocyte progenitors in murine skin wounds | Single-Cell RNA Sequencing Reveals a Dynamic Stromal Niche That Supports Tumor Growth | Macrophage Subpopulation Dynamics Shift following Intravenous Infusion of Mesenchymal Stromal Cells
